cellular response to acid chemical
Homo sapiens, Harmonizome dataset GO Biological Process Annotations 2025

Any process that results in a change in state or activity of a cell (in terms of movement, secretion, enzyme production, gene expression, etc.) as a result of a stimulus by the chemical structure of the anion portion of the dissociated acid (rather than the acid acting as a proton donor). The acid chemical may be in gaseous, liquid or solid form. (Gene Ontology, GO_0071229)

Link: http://amigo.geneontology.org/amigo/term/GO:0071229
Set type: biological process
Association: gene-biological process associations from curated gene annotations
Measurement: association by literature curation

Genes (31):
RRAGC, LAMTOR5, RRAGD, KLF2, CPEB4, SH3BP4, CAPN2, LAMTOR4, CUL3, CPEB1, VEGFA, XBP1, NEURL1, IPO5, SPAAR, NSMF, SLC38A9, RRAGA, MTOR, LAMTOR1, CPEB3, LAMTOR2, GLRA1, GLRA2, KLHL22,
RBX1, SESN2, RRAGB, RPTOR, LAMTOR3, LARS1
